Organism: Homo sapiens
Source: GenCC gene-disease validity submissions

Genes (1):
- DRG1 (developmentally regulated GTP binding protein 1): moderate (autosomal recessive, Ambry Genetics); strong (autosomal recessive, PanelApp Australia) PMID:37179472; moderate (autosomal recessive, G2P) PMID:37179472

Disease: Tan-Almurshedi syndrome
Identifier: MONDO:0957990
